Organism: Homo sapiens
Source: Orphanet rare diseases and associated genes

Associated genes (1):
- PSAT1 (phosphoserine aminotransferase 1): disease-causing germline mutation(s), PMID:17436247

Disease: Phosphoserine aminotransferase deficiency, infantile/juvenile form
A rare form of serine deficiency syndrome characterized clinically by acquired microcephaly, psychomotor retardation, intractable seizures and hypertonia.
Identifier: ORPHA:284417
Parent terms: is a Serine biosynthesis pathway deficiency, infantile/juvenile form
